Organism: Drosophila melanogaster
Source: FlyBase phenotype annotations (phenotypic class, or the anatomical structure affected)

Genes whose perturbation gives this phenotype (3):
- nub (nubbin): nub<Prl> PMID:7768195; nub<2> PMID:7768195; nub<1> PMID:7768195
- dsh (dishevelled): dsh<75> (somatic clone)
- wg (wingless): wg<P>

Phenotype: pleural wing process
A process that extends from the pleural suture (FBbt:00004603) into the wing hinge where it arches around the axillary pouch (FBbt:00004745) and articulate with the 2nd axillary sclerite on the dorsal side of the hinge.
Identifier: FBbt:00004595
Parent terms: is a integumentary specialization; part of mesothoracic pleurum
